Organism: Caenorhabditis elegans
Source: WormEnrichr library Anatomic Associations WormBase 2018
Set type: genes associated with an anatomical structure

Genes (74):
- gly-15 (Beta-1,3-galactosyl-O-glycosyl-glycoprotein beta-1,6-N-acetylglucosaminyltransferase 3)
- rcan-1 (Calcipressin-like protein)
- pst-1 (Adenosine 3'-phospho 5'-phosphosulfate transporter 1)
- F59B2.12 (uncharacterized protein)
- srf-3 (UDP-galactose/UDP-N-acetylglucosamine transporter srf-3)
- sptf-3 (Specificity protein transcription factor 3)
- T05B4.13 (ShKT domain-containing protein)
- unc-7 (Innexin;Innexin unc-7)
- Y62F5A.9 (uncharacterized protein)
- inx-3 (Innexin-3)
- ztf-11 (Zinc finger protein ztf-11)
- chs-2 (Chitin synthase chs-2;chitin synthase)
- lys-8 (LYSozyme)
- nhr-60 (Nuclear hormone receptor family member nhr-60)
- cpi-2 (Cystatin cpi-2)
- rsef-1 (Ras and EF-hand domain-containing protein homolog)
- myo-2 (Myosin-2)
- vav-1 (Protein vav;Protein vav-1)
- Y110A2AL.2 (CC domain-containing protein)
- pha-4 (Defective pharyngeal development protein 4)
- atf-6 (Transcription factor atf-6 homolog)
- kin-36 (Protein kinase domain-containing protein)
- sms-1 (Phosphatidylcholine:ceramide cholinephosphotransferase 1)
- M04G7.1 (ShKT domain-containing protein)
- pqn-8 (Prion-like-(Q/N-rich) domain-bearing protein 8)
- nhr-48 (Nuclear hormone receptor family member nhr-48;Nuclear receptor domain-containing protein)
- F15D4.4 (Peptidase C1A papain C-terminal domain-containing protein)
- cpl-1 (Cathepsin L-like)
- tat-2 (Phospholipid-transporting ATPase)
- rig-5 (Ig-like domain-containing protein)
- ucr-2.3 (Peptidase M16 N-terminal domain-containing protein)
- pst-2 (Adenosine 3'-phospho 5'-phosphosulfate transporter 2)
- rbm-26 (C3H1-type domain-containing protein;RRM domain-containing protein)
- wrt-3 (Warthog protein 3)
- hlh-2 (Helix-loop-helix protein hlh-2)
- inx-9 (Innexin)
- Y8A9A.2 (Flo11 domain-containing protein)
- kel-1 (BTB domain-containing protein)
- B0280.7 (uncharacterized protein)
- Y47D3A.14 (CMP/dCMP-type deaminase domain-containing protein)
- F54F11.1 (SGNH_hydro domain-containing protein)
- unc-75 (RRM domain-containing protein)
- pqn-25 (Prion-like-(Q/N-rich) domain-bearing protein 25)
- nhr-108 (Nuclear hormone receptor family member nhr-108)
- paqr-1 (Adiponectin receptor protein 1;Progestin and adipoQ receptor-like protein 1)
- ilys-6 (Invertebrate-type lysozyme 6)
- scl-3 (SCP domain-containing protein)
- phat-4 (ShKT domain-containing protein)
- phat-5 (ShKT domain-containing protein)
- pps-1 (Sulfate adenylyltransferase)
- phy-4 (Fe2OG dioxygenase domain-containing protein)
- Y76B12C.3 (Selenoprotein F;Selenoprotein F/M domain-containing protein)
- inx-7 (Innexin;Innexin-7)
- nlr-1 (Neurexin like receptor 1)
- inx-11 (Innexin;Innexin-11)
- nas-12 (Zinc metalloproteinase nas-12)
- hut-1 (UAA transporter)
- nas-5 (Zinc metalloproteinase nas-5)
- phat-3 (ShKT domain-containing protein)
- F15D4.5 (CCHC-type domain-containing protein)
- cls-3 (Protein CLASP-3)
- kpc-1 (Furin-like protease kpc-1)
- scl-5 (SCP domain-containing protein)
- inx-18 (Innexin)
- sams-4 (putative S-adenosylmethionine synthase 4)
- phat-8 (ShKT domain-containing protein)
- nstp-4 (UDP-N-acetylglucosamine/UDP-N-acetylgalactosaminetransporter nstp-4)
- phat-1 (ShKT domain-containing protein)
- srlf-30 (SXP/RAL-2 family protein Ani s 5-like cation-binding domain-containing protein)
- phat-2 (ShKT domain-containing protein)
- F56B6.6 (CC domain-containing protein)
- peb-1 (FLYWCH-type zinc finger-containing protein peb-1)
- B0507.1 (EB domain-containing protein)
- phat-6 (PHAryngeal gland Toxin-related)

Set: pharyngeal gland cell(WBbt:0005788)
